selenocysteine lyase activity
Xenopus laevis, Gene Ontology annotations

Catalysis of the reaction: L-selenocysteine + reduced acceptor = hydrogen selenide + L-alanine + acceptor.

Identifier: GO:0009000
Parent terms: is a carbon-sulfur lyase activity
Aspect: molecular function
Evidence codes: IEA electronic annotation

Genes annotated directly (1):
- scly.L (selenocysteine lyase L homeolog): enables, IEA
